Gene list: TG(20:3n6/20:3(5Z,8Z,11Z)/22:6(4Z,7Z,10Z,13Z,16Z,19Z))
Species: Homo sapiens
Database: Harmonizome dataset HMDB Metabolites of Enzymes
Link: http://www.hmdb.ca/metabolites/HMDB53807
Set type: metabolite
Association: protein-metabolite associations by manual literature curation
Measurement: association by literature curation

Genes (34):
- CEL (carboxyl ester lipase)
- APOA1 (apolipoprotein A1)
- MOGAT1 (monoacylglycerol O-acyltransferase 1)
- CES1 (carboxylesterase 1)
- MTTP (microsomal triglyceride transfer protein)
- PNPLA4 (patatin like domain 4, phospholipase and triacylglycerol lipase)
- CPT2 (carnitine palmitoyltransferase 2)
- MOGAT3 (monoacylglycerol O-acyltransferase 3)
- MOGAT2 (monoacylglycerol O-acyltransferase 2)
- APOA4 (apolipoprotein A4)
- LIPG (lipase G, endothelial type)
- APOA5 (apolipoprotein A5)
- MGLL (monoglyceride lipase)
- CETP (cholesteryl ester transfer protein)
- CPT1B (carnitine palmitoyltransferase 1B)
- LIPE (lipase E, hormone sensitive type)
- DGAT1 (diacylglycerol O-acyltransferase 1)
- PNLIP (pancreatic lipase)
- LIPC (lipase C, hepatic type)
- LIPA (lipase A, lysosomal acid type)
- DGAT2 (diacylglycerol O-acyltransferase 2)
- APOE (apolipoprotein E)
- P4HB (prolyl 4-hydroxylase subunit beta)
- PNLIPRP2 (pancreatic lipase related protein 2 (gene/pseudogene))
- CPT1A (carnitine palmitoyltransferase 1A)
- CD36 (CD36 molecule (CD36 blood group))
- LPL (lipoprotein lipase)
- PNPLA3 (patatin like domain 3, 1-acylglycerol-3-phosphate O-acyltransferase)
- LIPF (lipase F, gastric type)
- PLB1 (phospholipase B1)
- APOC3 (apolipoprotein C3)
- SLC27A1 (solute carrier family 27 member 1)
- PNLIPRP1 (pancreatic lipase related protein 1)
- APOB (apolipoprotein B)
